Organism: Homo sapiens
Source: Harmonizome dataset GeneRIF Biological Term Annotations
Set type: biological term
Association: gene-biological term associations from literature-supported statements describing functions of genes
Measurement: association by literature curation

Genes (7):
- APOE (apolipoprotein E)
- GPT (glutamic--pyruvic transaminase)
- IFNL3 (interferon lambda 3)
- MKI67 (marker of proliferation Ki-67)
- MS4A1 (membrane spanning 4-domains A1)
- MTHFR (methylenetetrahydrofolate reductase)
- TNF (tumor necrosis factor)

Set: transaminases
